# Plague

Organism: Homo sapiens
Source: Harmonizome dataset HuGE Navigator Gene-Phenotype Associations
Set type: phenotype
Association: gene-phenotype associations by automated GWAS curation
Measurement: genetic association by text-mining

A primary bacterial infectious disease that results_in infection, located_in lymph node, located_in vasculature or located_in lungs, has_material_basis_in Yersinia pestis, which is transmitted_by oriental rat flea (Xenopsylla cheopis) infected by feeding on rodents and other mammals, transmitted_by air, transmitted_by direct contact or transmitted_by ingestion of contaminated undercooked food. (Human Disease Ontology, DOID_3482)

Genes (1):
CCR5
